Organism: Danio rerio
Source: Alliance of Genome Resources curated wild-type expression
Aspect: zebrafish anatomy

Genes expressed here (4):
- isl1a (ISL LIM homeobox 1a): (Segmentation:26+ somites, RNA in situ) PMID:12126484
- isl2a (ISL LIM homeobox 2a): (Segmentation:26+ somites, RNA in situ) PMID:12126484
- tbx16 (T-box transcription factor 16): (Segmentation:26+ somites, RNA in situ) PMID:12126484; (Pharyngula:Prim-5, RNA in situ) PMID:19563801
- isl2b (ISL LIM homeobox 2b): (Segmentation:26+ somites, RNA in situ) PMID:12126484

Structure: DoLA
An interneuron of the spinal cord.  These are ascending and glycinergic.
Identifier: ZFA:0005178
Synonyms: dorsal longitudinal interneuron
Parent terms: is a spinal cord interneuron
